Organism: Homo sapiens
Source: MSigDB 2026.2.Hs, GO biological process

Members (31):
- SIRT4 (sirtuin 4)
- BMP8A (bone morphogenetic protein 8a)
- KCNJ11 (potassium inwardly rectifying channel subfamily J member 11)
- GNAO1 (G protein subunit alpha o1)
- UCP2 (uncoupling protein 2)
- KCNB1 (potassium voltage-gated channel subfamily B member 1)
- FOXO1 (forkhead box O1)
- FAM3D (FAM3 metabolism regulating signaling molecule D)
- JAGN1 (jagunal vesicle mediated transporter 1)
- SRRM3 (serine/arginine repetitive matrix 3)
- MTNR1B (melatonin receptor 1B)
- IRS1 (insulin receptor substrate 1)
- PSMD9 (proteasome 26S subunit, non-ATPase 9)
- ADRA2A (adrenoceptor alpha 2A)
- EPHA5 (EPH receptor A5)
- MIDN (midnolin)
- INHBB (inhibin subunit beta B)
- NMU (neuromedin U)
- ABCC8 (ATP binding cassette subfamily C member 8)
- PRKN (parkin RBR E3 ubiquitin protein ligase)
- PIM3 (Pim-3 proto-oncogene, serine/threonine kinase)
- HADH (hydroxyacyl-CoA dehydrogenase)
- DRD2 (dopamine receptor D2)
- KLF7 (KLF transcription factor 7)
- PDE8B (phosphodiesterase 8B)
- ADRA2C (adrenoceptor alpha 2C)
- GNAZ (G protein subunit alpha z)
- REST (RE1 silencing transcription factor)
- CHGA (chromogranin A)
- CCN3 (cellular communication network factor 3)
- NPFF (neuropeptide FF-amide peptide precursor)

Set: GOBP_NEGATIVE_REGULATION_OF_INSULIN_SECRETION
negative regulation of insulin secretion
Exact source: GO:0046676
